Transport to the Golgi and subsequent modification
Rattus norvegicus, Reactome, Enrichment Map gene sets

Identifier: R-RNO-948021.1
Note: members projected from human orthologs

Genes (159):
Actr10, Actr1a, Ank1, Ankrd28, Arcn1, Areg, Arf1, Arf3, Arf4, Arf5, Arfgap1, Arfgap2, Arfgap3, B4galt2, B4galt3, B4galt4, B4galt5, B4galt6, Bet1, Bet1l, Capza1, Capza2, Capza3, Capzb, Cd55,
Cd59b, Chst10, Cnih1, Cnih2, Cnih3, Cog1, Cog2, Cog3, Cog4, Cog5, Cog6, Cog7, Cog8, Col7a1, Copa, Copb1, Copb2, Cope, Copg1, Copg2, Copz1, Copz2, Csnk1d, Ctsc, Ctsz,
Dctn1, Dctn2, Dctn3l1, Dctn4, Dctn5, Dctn6, Dync1h1, Dync1i1, Dync1i2, Dync1li1, Dync1li2, Dynll1, Dynll2, F8, Folr1, Fuca1, Fut8, Gbf1, Golga2, Golgb1, Gorasp1, Gosr1, Gosr2, Gria1, Ins1,
Kdelr1, Kdelr2, Kdelr3, Lman1, Lman1l, Lman2, LOC100909916, Man1a1, Man1a2, Man1c1, Man2a1, Man2a2, Manea, Mcfd2, Mgat1, Mgat2, Mgat3, Mgat4a, Mgat4b, Mgat4c, Mgat5, Mia2, Mia3, Napa, Napb,
Napg, Nsf, Ppp6c, Ppp6r3, Preb, Rab1a, Rab1b, Sar1b, Scfd1, Sec13, Sec16a, Sec16b, Sec22a, Sec22b, Sec22c, Sec23a, Sec23ip, Sec24a, Sec24b, Sec24c, Sec24d, Sec31a, Sec31b, Serpina1, Spta1,
Sptan1, Sptb, Sptbn1, Sptbn2, Sptbn4, Sptbn5, St3gal4, St6gal1, St8sia2, St8sia3, St8sia6, Stx17, Stx5, Tbc1d20, Tfg, Tgfa, Tmed10, Tmed2, Tmed3, Tmed7, Tmed9, Tmem115, Trappc1, Trappc10, Trappc2,
Trappc2l, Trappc3, Trappc4, Trappc5, Trappc6a, Trappc6b, Trappc9, Uso1, Ykt6
